chemical compound accumulation: decreased ((R)-lactate)
Saccharomyces cerevisiae S288C, Saccharomyces Genome Database phenotype annotations

Parent terms: is a chemical compound accumulation: decreased

Genes whose perturbation gives this phenotype (1):
- DLD3 (D-lactate dehydrogenase): null, classical genetics, decreased intra- and extracellular levels of lactate PMID:26774271
